Phenotype: scaly ears
Species: Mus musculus
Database: Mouse Genome Informatics, Mammalian Phenotype annotations of single-gene genotypes
Description: loss of the outer layer of the epidermis of the ears in thick, dry scale-like patches
Identifier: MP:0000020
Parent terms: is a abnormal outer ear morphology

Genes whose perturbation gives this phenotype (2):
- Foxp3 (forkhead box P3): Foxp3<tm1.1Ayr>/Y PMID:12612578; Foxp3<sf>/Y PMID:2053595
- Krt10 (keratin 10): Krt10<tm1Tmm>/Krt10<+> PMID:8603923
